regulation of bone remodeling
Danio rerio, FishEnrichr library Phenotype GeneRIF Predicted zscore

Set type: genes predicted for the term from their co-expression with genes already linked to it

Genes (71):
- kdr (kinase insert domain receptor (a type III receptor tyrosine kinase))
- fgf3 (fibroblast growth factor 3)
- bms1 (BMS1 ribosome biogenesis factor)
- pard6gb (par-6 family cell polarity regulator gamma b)
- epas1b (endothelial PAS domain protein 1b)
- ism1 (isthmin 1)
- plxnb2a.1 (plexin b2a, tandem duplicate 1)
- amotl2a (angiomotin like 2a)
- cdt1 (chromatin licensing and DNA replication factor 1)
- gata6 (GATA binding protein 6)
- ybx1 (Y box binding protein 1)
- smo (smoothened, frizzled class receptor)
- col10a1a (collagen, type X, alpha 1a)
- gata5 (GATA binding protein 5)
- uhrf1 (ubiquitin-like with PHD and ring finger domains 1)
- arf1 (ARF GTPase 1)
- panx1a (pannexin 1a)
- ajuba (ajuba LIM protein)
- ror2 (receptor tyrosine kinase-like orphan receptor 2)
- fzd7b (frizzled class receptor 7b)
- smarca4a (SWI/SNF related BAF chromatin remodeling complex subunit ATPase 4a)
- dvl2 (dishevelled segment polarity protein 2)
- heg1 (heart development protein with EGF like domains 1)
- wls (Wnt ligand secretion mediator)
- cdh5 (cadherin 5)
- ctcf (CCCTC-binding factor (zinc finger protein))
- elavl1a (ELAV like RNA binding protein 1a)
- ephb4b (eph receptor B4b)
- cxadr (CXADR cell adhesion molecule)
- wnt5b (wingless-type MMTV integration site family, member 5b)
- bmp2a (bone morphogenetic protein 2a)
- cmlc1 (cardiac myosin light chain-1)
- ddx39ab (DExD-box helicase 39Ab)
- gas6 (growth arrest specific 6)
- rock2a (rho-associated, coiled-coil containing protein kinase 2a)
- dock1 (dedicator of cytokinesis 1)
- aqp8a.1 (aquaporin 8a, tandem duplicate 1)
- ssrp1a (structure specific recognition protein 1a)
- slc43a1a (solute carrier family 43 member 1a)
- gspt1l (G1 to S phase transition 1, like)
- notch1b (notch receptor 1b)
- ifitm5 (interferon induced transmembrane protein 5)
- fbl (fibrillarin rRNA 2'-O-methyltransferase)
- hspb7 (heat shock protein family B (small) member 7)
- fgfr1a (fibroblast growth factor receptor 1a)
- foxa3 (forkhead box A3)
- creb3l2 (cAMP responsive element binding protein 3 like 2)
- snu13b (SNU13 homolog, small nuclear ribonucleoprotein b (U4/U6.U5))
- dusp6 (dual specificity phosphatase 6)
- vclb (vinculin b)
- ehd1b (EH domain containing 1b)
- rac1a (Rac family small GTPase 1a)
- efnb2b (ephrin B2b)
- rhoua (ras homolog family member Ua)
- trpv4 (transient receptor potential cation channel, subfamily V, member 4)
- ctnna1 (catenin alpha 1)
- lamb1a (laminin subunit beta 1a)
- akap12b (A-kinase anchoring protein 12b)
- bmper (BMP binding endothelial regulator)
- gpc4 (glypican 4)
- yap1 (Yes1 associated transcriptional regulator)
- vangl2 (VANGL planar cell polarity protein 2)
- csad (cysteine sulfinic acid decarboxylase)
- alcamb (activated leukocyte cell adhesion molecule b)
- sdc2 (syndecan 2)
- itga5 (integrin subunit alpha 5)
- snai1a (snail family zinc finger 1a)
- pwp2h (PWP2 small subunit processome component)
- esco2 (establishment of sister chromatid cohesion N-acetyltransferase 2)
- mvp (major vault protein)
- krt8 (keratin 8)
